# G-quadruplex DNA binding

Organism: Bos taurus
Source: Gene Ontology annotations
Aspect: molecular function
Evidence codes: IBA biological aspect of ancestor; IDA direct assay; IEA electronic annotation; ISS sequence or structural similarity

Binding to G-quadruplex DNA structures, in which groups of four guanines adopt a flat, cyclic Hoogsteen hydrogen-bonding arrangement known as a guanine tetrad. The stacking of guanine tetrads results in G-quadruplex DNA structures. G-quadruplex DNA can form under physiological conditions from some G-rich sequences, such as those found in telomeres, immunoglobulin switch regions, gene promoters, fragile X repeats, and the dimerization domain in the human immunodeficiency virus (HIV) genome.

Genes annotated directly (3):
- NME2 (NME/NM23 nucleoside diphosphate kinase 2): enables, ISS; IEA
- DHX36 (DEAH-box helicase 36): enables, IDA PMID:29899445; ISS; IBA; IEA
- RAD50 (RAD50 double strand break repair protein): enables, IBA

Genes annotated directly: enables, IEA (5):
CNBP, WRN, BLM, PIF1, LONP1

Identifier: GO:0051880
Synonyms: G quadruplex DNA binding; G quartet DNA binding; G-DNA binding; G-quartet DNA binding; quadruplex DNA binding; tetraplex DNA binding
Parent terms: is a DNA binding
Child terms with annotated genes: telomeric G-quadruplex DNA binding (2)
